acetyl-CoA transmembrane transport
Xenopus laevis, Gene Ontology annotations

The process in which acetyl-CoA is transported across a membrane. Acetyl-CoA is a derivative of coenzyme A in which the sulfhydryl group is acetylated; it is a metabolite derived from several pathways (e.g. glycolysis, fatty acid oxidation, amino-acid catabolism) and is further metabolized by the tricarboxylic acid cycle. It is a key intermediate in lipid and terpenoid biosynthesis.

Identifier: GO:0035348
Synonyms: acetyl-CoA membrane transport
Parent terms: is a acetyl-CoA transport; is a purine-containing compound transmembrane transport
Aspect: biological process
Evidence codes: IEA electronic annotation

Genes annotated directly (2):
- slc33a1.L (solute carrier family 33 (acetyl-CoA transporter), member 1 L homeolog): acts upstream of or within, IEA
- slc33a1.S (solute carrier family 33 (acetyl-CoA transporter), member 1 S homeolog): acts upstream of or within, IEA
